microRNA set: Kcnh5
Species: Mus musculus
Database: miEAA, miRTarBase mature

microRNAs (1):
- mmu-miR-9-5p
